Organism: Schizosaccharomyces pombe
Source: PomBase single-locus phenotype annotations

Genes whose perturbation gives this phenotype (1):
- atf31 (DNA-binding transcription factor Atf31): atf31+ (wild_type, Overexpression, transcript expression level) PMID:17927811

Phenotype: increased level of heat shock gene mRNA during vegetative growth
A cell phenotype observed in the vegetative growth phase of the life cycle in which the amount of one or more RNAs that are normally expressed during heat shock measured in a cell is higher than normal (i.e. higher than observed in wild-type cells during vegetative growth).
Identifier: FYPO:0005129
Synonyms: increased level of cellular response to heat shock gene mRNA during vegetative growth; increased level of heat shock gene RNA during vegetative growth; increased level of heat shock gene transcripts during vegetative growth
Parent terms: is a increased RNA level during vegetative growth
